BUPIVACAINE
Homo sapiens, Harmonizome dataset DGIdb Drug Targets 2026

A racemate composed of equimolar amounts of dextrobupivacaine and levobupivacaine. Used (in the form of its hydrochloride hydrate) as a local anaesthetic. (Chemical Entities of Biological Interest Ontology, CHEBI_3215)

Link: https://dgidb.org/results?searchType=drug&searchTerms=BUPIVACAINE
Set type: drug
Association: protein-drug associations by data aggregation and curation
Measurement: association by data aggregation

Genes (9):
CYB5R3, KCNA5, SCN10A, XK, SCN4A, G6PD, SCN5A, CYP1A2, CYP2D6
